Gene set: gout
Species: Homo sapiens
Database: Harmonizome dataset GWASdb SNP-Phenotype Associations
Description: An arthritis that has_material_basis_in uric acid crystal deposits located_in joint. (Human Disease Ontology, DOID_13189)
Link: http://jjwanglab.org/gwasdb/gwasdb2/gwasdb2/go_trait/HP:0001997
Set type: phenotype
Association: gene-phenotype associations by manual GWAS curation
Measurement: genetic association by data aggregation from genome-wide association and other genetic association studies

Genes (14):
SLC2A9, ABCG2, AGBL4, RELN, ASIC2, CNTLN, TLL1, RPL13A, MAML2, FGFR2, SLC17A1, SLC22A11, GRIK2, GCKR
